Culler-Jones syndrome
Xenopus tropicalis, Alliance of Genome Resources disease annotations

A syndrome that is characterized by hypopituitarism (mainly growth hormone deficiency), and/or postaxial polydactyly and has material basis in autosomal dominant heterozygous mutation in the GLI2 gene on chromosome 2q14. Midline facial defects and developmental delay can also be seen. The condition shows incomplete penetrance and high variable expressivity.

Identifier: DOID:0080328
Synonyms: CJS; Pallister-Hall syndrome 2; PHS2; POSTAXIAL POLYDACTYLY-ANTERIOR PITUITARY ANOMALIES-FACIAL DYSMORPHISM SYNDROME
Parent terms: is a autosomal dominant disease; is a polydactyly; is a Pallister-Hall syndrome; is a hypopituitarism
Evidence codes: IEA electronic annotation

Associated genes (1):
- gli2 (GLI family zinc finger 2): implicated via orthology, IEA based on GLI2 (Hsa)
